Disease: liver disease
Species: Xenopus laevis
Database: Alliance of Genome Resources disease annotations
Description: Pathological processes of the LIVER.
Identifier: DOID:409
Synonyms: disorder of liver; hepatic disorder; liver diseases; Liver Dysfunction; Liver Dysfunctions
Parent terms: is a endocrine system disease; is a hepatobiliary disease
Child terms with annotated genes: glycogen storage disease IX (4); tyrosinemia type II (2); polycystic liver disease (9); renal-hepatic-pancreatic dysplasia (2); immunodeficiency 90 (2); alcohol-associated liver disease (87); craniofaciocardiohepatic syndrome (2); immunoglobulin light chain amyloidosis (4); COACH syndrome (3); alveolar echinococcosis (3); alpha 1-antitrypsin deficiency (2); clonorchiasis (3); opisthorchiasis (2); cystic echinococcosis (2); intrahepatic cholestasis (86); hepatitis (217); hepatic vascular disease (31); glycogen storage disease VI (2); liver cirrhosis (237); Wilson disease (3); Parasitic Liver Diseases (3); Hepatic Insufficiency (11); Hepatic Porphyrias (16); Liver Neoplasms (586); Liver Injury (1); Zellweger syndrome (24); visceral leishmaniasis (14); steatotic liver disease (126)
Further genes annotated only to more specific terms: 881
Evidence codes: IEA electronic annotation

Associated genes (97):
- prkcsh.L (PRKCSH beta subunit of glucosidase II L homeolog): implicated via orthology, IEA based on PRKCSH (Hsa)
- hnf1a.S (HNF1 homeobox A S homeolog): implicated via orthology, IEA based on HNF1A (Hsa) | marker via orthology, IEA based on HNF1A (Hsa)
- pygl.L (phosphorylase, glycogen, liver L homeolog): implicated via orthology, IEA based on PYGL (Hsa)
- cyp2k4.4.L (cytochrome P450 family 2 subfamily k member 4 gene 4 L homeolog): implicated via orthology, IEA based on CYP2E1 (Hsa)
- efnb2.S (ephrin B2 S homeolog): marker via orthology, IEA based on EFNB2 (Hsa)
- gstp1.L (glutathione S-transferase pi 1 L homeolog): implicated via orthology, IEA based on GSTP1 (Hsa)
- cxcl8a.S (C-X-C motif chemokine ligand 8a gene 1 S homeolog): marker via orthology, IEA based on CXCL8 (Hsa)
- krt8.2.L (keratin 8 L homeolog): implicated via orthology, IEA based on KRT8 (Hsa)
- sod3.L (superoxide dismutase 3 L homeolog): implicated via orthology, IEA based on SOD3 (Hsa)
- tek.S (TEK receptor tyrosine kinase S homeolog): marker via orthology, IEA based on TEK (Hsa)
- nr1i2.S (nuclear receptor subfamily 1 group I member 2 S homeolog): implicated via orthology, IEA based on NR1I2 (Hsa)
- ephb4.S (EPH receptor B4 S homeolog): marker via orthology, IEA based on EPHB4 (Hsa)
- serpina1.S (serpin peptidase inhibitor, clade A (alpha-1 antiproteinase, antitrypsin), member 1 S homeolog): implicated via orthology, IEA based on SERPINA1 (Hsa)
- ccdc47.S (coiled-coil domain containing 47 S homeolog): implicated via orthology, IEA based on CCDC47 (Hsa)
- tnf.L (tumor necrosis factor L homeolog): implicated via orthology, IEA based on TNF (Hsa)
- cyp2d6.S (ytochrome P450 family 2 subfamily D member 6 S homeolog): implicated via orthology, IEA based on CYP2D6 (Hsa)
- sod2.S (superoxide dismutase 2 S homeolog): implicated via orthology, IEA based on SOD2 (Hsa)
- pck1.L (phosphoenolpyruvate carboxykinase 1 L homeolog): implicated via orthology, IEA based on PCK1 (Hsa)
- hnf1a.L (HNF1 homeobox A L homeolog): marker via orthology, IEA based on HNF1A (Hsa) | implicated via orthology, IEA based on HNF1A (Hsa)
- notch1.S (notch 1 receptor S homeolog): marker via orthology, IEA based on NOTCH1 (Hsa)
- csf3.S (colony stimulating factor 3 S homeolog): implicated via orthology, IEA based on CSF3 (Hsa)
- krt18.S (keratin 18, type I, gene 1 S homeolog): implicated via orthology, IEA based on KRT18 (Hsa) | marker via orthology, IEA based on KRT18 (Hsa)
- efnb2.L (ephrin B2 L homeolog): marker via orthology, IEA based on EFNB2 (Hsa)
- nfkb1.L (nuclear factor of kappa light polypeptide gene enhancer in B-cells 1 L homeolog): implicated via orthology, IEA based on NFKB1 (Hsa)
- krt8.L (keratin 8, gene 1 L homeolog): implicated via orthology, IEA based on KRT8 (Hsa)
- krt18.3.L (keratin 18, gene 3 L homeolog): implicated via orthology, IEA based on KRT18 (Hsa) | marker via orthology, IEA based on KRT18 (Hsa)
- csf3.L (colony stimulating factor 3 L homeolog): implicated via orthology, IEA based on CSF3 (Hsa)
- mars1.L (methionyl-tRNA synthetase 1 L homeolog): implicated via orthology, IEA based on MARS1 (Hsa)
- dll4.L (delta-like 4 L homeolog): marker via orthology, IEA based on DLL4 (Hsa)
- tek.L (TEK receptor tyrosine kinase L homeolog): marker via orthology, IEA based on TEK (Hsa)
- cftr.L (cystic fibrosis transmembrane conductance regulator L homeolog): implicated via orthology, IEA based on CFTR (Hsa)
- epo.L (erythropoietin L homeolog): implicated via orthology, IEA based on EPO (Hsa)
- g6pc1.S (glucose-6-phosphatase, catalytic subunit 1, gene 1 S homeolog): marker via orthology, IEA based on G6PC1 (Hsa)
- g6pc1.2.L (glucose-6-phosphatase, catalytic subunit 1, gene 2 L homeolog): marker via orthology, IEA based on G6PC1 (Hsa)
- sod1.L (superoxide dismutase 1 L homeolog): implicated via orthology, IEA based on SOD1 (Hsa)
- gstm1.S (glutathione S-transferase mu 1 S homeolog): implicated via orthology, IEA based on GSTM1 (Hsa)
- ccdc47.L (coiled-coil domain containing 47 L homeolog): implicated via orthology, IEA based on CCDC47 (Hsa)
- tert.L (telomerase reverse transcriptase L homeolog): implicated via orthology, IEA based on TERT (Hsa)
- serpina1.L (serpin peptidase inhibitor, clade A (alpha-1 antiproteinase, antitrypsin), member 1 L homeolog): implicated via orthology, IEA based on SERPINA1 (Hsa)
- hgf.S (hepatocyte growth factor S homeolog): implicated via orthology, IEA based on HGF (Hsa)
- vegfa.S (vascular endothelial growth factor A S homeolog): implicated via orthology, IEA based on VEGFA (Hsa)
- focad.L (focadhesin L homeolog): implicated via orthology, IEA based on FOCAD (Hsa)
- g6pc1.L (glucose-6-phosphatase, catalytic subunit 1, gene 1 L homeolog): marker via orthology, IEA based on G6PC1 (Hsa)
- abcc2.L (ATP binding cassette subfamily C member 2 L homeolog): implicated via orthology, IEA based on ABCC2 (Hsa) | marker via orthology, IEA based on ABCC2 (Hsa)
- hgf.L (hepatocyte growth factor L homeolog): implicated via orthology, IEA based on HGF (Hsa)
- krt18.3.S (keratin 18, gene 3 S homeolog): marker via orthology, IEA based on KRT18 (Hsa) | implicated via orthology, IEA based on KRT18 (Hsa)
- glul.L (glutamate-ammonia ligase L homeolog): marker via orthology, IEA based on GLUL (Hsa)
- sod2.L (superoxide dismutase 2 L homeolog): implicated via orthology, IEA based on SOD2 (Hsa)
- pygl.S (phosphorylase, glycogen, liver S homeolog): implicated via orthology, IEA based on PYGL (Hsa)
- sod1.S (superoxide dismutase 1 S homeolog): implicated via orthology, IEA based on SOD1 (Hsa)
- nr1i2.L (nuclear receptor subfamily 1 group I member 2 L homeolog): implicated via orthology, IEA based on NR1I2 (Hsa)
- gfer.L (growth factor, augmenter of liver regeneration L homeolog): implicated via orthology, IEA based on GFER (Hsa)
- polg.L (polymerase (DNA) gamma, catalytic subunit L homeolog): implicated via orthology, IEA based on POLG (Hsa)
- mthfr.L (methylenetetrahydrofolate reductase (NAD(P)H) L homeolog): implicated via orthology, IEA based on MTHFR (Hsa)
- vegfa.L (vascular endothelial growth factor A L homeolog): implicated via orthology, IEA based on VEGFA (Hsa)
- proc.S (protein C, inactivator of coagulation factors Va and VIIIa S homeolog): marker via orthology, IEA based on PROC (Hsa)
- cfh.L (complement factor H L homeolog): implicated via orthology, IEA based on CFH (Hsa)
- g6pc1.2.S (glucose-6-phosphatase, catalytic subunit 1, gene 2 S homeolog): marker via orthology, IEA based on G6PC1 (Hsa)
- cxcl8a.L (C-X-C motif chemokine ligand 8a gene 1 L homeolog): marker via orthology, IEA based on CXCL8 (Hsa)
- krt8.S (keratin 8, gene 1 S homeolog): implicated via orthology, IEA based on KRT8 (Hsa)
- prkcsh.S (PRKCSH beta subunit of glucosidase II S homeolog): implicated via orthology, IEA based on PRKCSH (Hsa)
- tnf.S (tumor necrosis factor S homeolog): implicated via orthology, IEA based on TNF (Hsa)
- mars1.S (methionyl-tRNA synthetase 1 S homeolog): implicated via orthology, IEA based on MARS1 (Hsa)
- ephb4.L (EPH receptor B4 L homeolog): marker via orthology, IEA based on EPHB4 (Hsa)
- serpinc1.L (serpin peptidase inhibitor, clade C (antithrombin), member 1 L homeolog): implicated via orthology, IEA based on SERPINC1 (Hsa)
- cfh.S (complement factor H S homeolog): implicated via orthology, IEA based on CFH (Hsa)
- cpox.L (coproporphyrinogen oxidase L homeolog): implicated via orthology, IEA based on CPOX (Hsa)
- g6pc1.3.S (glucose-6-phosphatase, catalytic subunit 1, gene 3 S homeolog): marker via orthology, IEA based on G6PC1 (Hsa)
- notch1.L (notch 1 receptor L homeolog): marker via orthology, IEA based on NOTCH1 (Hsa)
- adm.S (adrenomedullin S homeolog): implicated via orthology, IEA based on ADM (Hsa)
- f2.S (coagulation factor II, thrombin S homeolog): marker via orthology, IEA based on F2 (Hsa)
- gstt1.L (glutathione S-transferase theta 1 L homeolog): implicated via orthology, IEA based on GSTT1 (Hsa)
- serpine1.S (serpin peptidase inhibitor, clade E (nexin, plasminogen activator inhibitor type 1), member 1 S homeolog): implicated via orthology, IEA based on SERPINE1 (Hsa)
- avp.S (arginine vasopressin S homeolog): implicated via orthology, IEA based on AVP (Hsa)
- proc.L (protein C, inactivator of coagulation factors Va and VIIIa L homeolog): marker via orthology, IEA based on PROC (Hsa)
- krt18.L (keratin 18, type I, gene 1 L homeolog): implicated via orthology, IEA based on KRT18 (Hsa) | marker via orthology, IEA based on KRT18 (Hsa)
- ppox.L (protoporphyrinogen oxidase L homeolog): implicated via orthology, IEA based on PPOX (Hsa)
- avp.L (arginine vasopressin L homeolog): implicated via orthology, IEA based on AVP (Hsa)
- mthfr.S (methylenetetrahydrofolate reductase (NAD(P)H) S homeolog): implicated via orthology, IEA based on MTHFR (Hsa)
- pck1.S (phosphoenolpyruvate carboxykinase 1 S homeolog): implicated via orthology, IEA based on PCK1 (Hsa)
- sod3.S (superoxide dismutase 3 S homeolog): implicated via orthology, IEA based on SOD3 (Hsa)
- mx1.L (MX dynamin-like GTPase 1 L homeolog): implicated via orthology, IEA based on MX1 (Hsa)
- serpine1.L (serpin peptidase inhibitor, clade E (nexin, plasminogen activator inhibitor type 1), member 1 L homeolog): implicated via orthology, IEA based on SERPINE1 (Hsa)
- epo.S (erythropoietin S homeolog): implicated via orthology, IEA based on EPO (Hsa)
- tlr9.L (toll like receptor 9 L homeolog): marker via orthology, IEA based on TLR9 (Hsa)
- krt8.2.S (keratin 8 S homeolog): implicated via orthology, IEA based on KRT8 (Hsa)
- serpinc1.S (serpin peptidase inhibitor, clade C (antithrombin), member 1 S homeolog): implicated via orthology, IEA based on SERPINC1 (Hsa)
- abcb11.2.S (ATP binding cassette subfamily B member 11, gene 2 S homeolog): implicated via orthology, IEA based on ABCB11 (Hsa)
- mbl2.L (mannose binding lectin 2 L homeolog): implicated via orthology, IEA based on MBL2 (Hsa)
- g6pc1.3.L (glucose-6-phosphatase, catalytic subunit 1, gene 3 L homeolog): marker via orthology, IEA based on G6PC1 (Hsa)
- glul.S (glutamate-ammonia ligase S homeolog): marker via orthology, IEA based on GLUL (Hsa)
- dll4.S (delta-like 4 S homeolog): marker via orthology, IEA based on DLL4 (Hsa)
- cftr.S (cystic fibrosis transmembrane conductance regulator S homeolog): implicated via orthology, IEA based on CFTR (Hsa)
- f2.L (coagulation factor II, thrombin L homeolog): marker via orthology, IEA based on F2 (Hsa)
- nfkb1.S (nuclear factor of kappa light polypeptide gene enhancer in B-cells 1 S homeolog): implicated via orthology, IEA based on NFKB1 (Hsa)
- adm.L (adrenomedullin L homeolog): implicated via orthology, IEA based on ADM (Hsa)
- aldh2.L (aaldehyde dehydrogenase 2 family member L homeolog): implicated via orthology, IEA based on ALDH2 (Hsa)
